dorsal/ventral axon guidance (GO:0033563)
Mus musculus, miEAA, GO Annotations indirect mature

microRNAs (5):
- mmu-miR-124-5p
- mmu-miR-15a-5p
- mmu-miR-1903
- mmu-miR-328-3p
- mmu-miR-5101
